Organism: Bos taurus
Source: Gene Ontology annotations
Aspect: cellular component
Evidence codes: IEA electronic annotation

Genes annotated directly (3):
- IL10 (interleukin 10): part of, IEA
- IL10RA: part of, IEA
- IL10RB: part of, IEA

GO term: interleukin-10 receptor complex
A protein complex that binds interleukin-10 (IL-10) and that consists of, at a minimum, a dimeric interleukin, an alpha and a beta chain as well as optional additional kinase subunits. The alpha chain binds IL-10 with high affinity and subsequently binds the common beta receptor chain that forms part of multiple interleukin receptors.
Identifier: GO:1905571
Synonyms: IL-10 receptor complex; IL-10-receptor complex; IL10 receptor complex; interleukin-10-receptor complex
Parent terms: is a signaling receptor complex
